# hypodermis (part 1 of 4)

Organism: Caenorhabditis elegans
Source: Alliance of Genome Resources curated wild-type expression
Further genes annotated only to more specific terms: 529

Epidermal layer.

Genes expressed here (1287):
- crt-1: (Nematoda Life Stage, in situ reporter) PMID:11580896
- tatn-1: (Nematoda Life Stage, in situ reporter) PMID:15338614; (Nematoda Life Stage, in situ reporter) PMID:18227072; 1 more
- vdac-1: (Nematoda Life Stage, in situ reporter) PMID:15338614
- nlp-27: (Nematoda Life Stage, in situ reporter) PMID:11717458
- tiar-1: (Nematoda Life Stage, in situ reporter) PMID:22180091
- ttr-33 (Transthyretin-like protein 33): (adult Ce, in situ reporter) PMID:29346382
- C25E10.12: (Nematoda Life Stage, in situ reporter) PMID:15338614
- daf-22: (Nematoda Life Stage, in situ reporter) PMID:27472920; (Nematoda Life Stage, in situ reporter) PMID:19496754; 3 more
- ldh-1: (Nematoda Life Stage, in situ reporter) PMID:15338614
- dao-3: (Nematoda Life Stage, in situ reporter) PMID:15338614
- dyn-1 (Dynamin): (Nematoda Life Stage, in situ reporter) PMID:16740477
- F25B5.6: (Nematoda Life Stage, in situ reporter) PMID:15338614
- lin-10: (Nematoda Life Stage, in situ reporter) PMID:15338614
- cts-1 (putative citrate synthase, mitochondrial): (Nematoda Life Stage, in situ reporter) PMID:15338614
- arx-1: (Nematoda Life Stage, immunohistochemistry) PMID:12640035
- gpdh-2: (Nematoda Life Stage, in situ reporter) PMID:16880390
- rpsa-1: (Nematoda Life Stage, in situ reporter) PMID:15338614
- mbf-1: (Nematoda Life Stage, in situ reporter) PMID:15338614
- adh-1: (Nematoda Life Stage, in situ reporter) PMID:23312285
- nhr-114: (Nematoda Life Stage, in situ reporter) PMID:18629017
- acds-10: (Nematoda Life Stage, in situ reporter) PMID:15338614
- acs-5: (Nematoda Life Stage, in situ reporter) PMID:18522834; (Nematoda Life Stage, in situ reporter) PMID:18515547
- rer-1: (Nematoda Life Stage, in situ reporter) PMID:15338614
- paxt-1: (Nematoda Life Stage, immunohistochemistry) PMID:24462208
- gcy-28: (Nematoda Life Stage, in situ reporter) PMID:18817734; (Nematoda Life Stage, in situ reporter) PMID:16547101
- add-1: (Nematoda Life Stage, in situ reporter) PMID:15338614
- cap-2: (Nematoda Life Stage, in situ reporter) PMID:15338614
- epg-4: (larva Ce, in situ reporter) PMID:31204564; (adult Ce, in situ reporter) PMID:31204564
- Y56A3A.22: (Nematoda Life Stage, in situ reporter) PMID:33547005
- tpst-1: (Nematoda Life Stage, in situ reporter) PMID:15620690
- C29F7.3: (Nematoda Life Stage, in situ reporter) PMID:11997343; (Nematoda Life Stage, in situ reporter) PMID:19645718
- pdi-1: (3-fold embryo Ce, in situ reporter) PMID:30893592; (comma embryo Ce, in situ reporter) PMID:30893592; 2 more
- wdr-46: (Nematoda Life Stage, in situ reporter) PMID:22240150
- F26A1.8: (Nematoda Life Stage, in situ reporter) PMID:15338614; (Nematoda Life Stage, in situ reporter) PMID:11997343
- klo-2: (Nematoda Life Stage, in situ reporter) PMID:21177529
- set-19: (Nematoda Life Stage, RNA in situ) PMID:29702639
- qua-1: (Nematoda Life Stage, in situ reporter) PMID:15338614
- hsp-4: (Nematoda Life Stage, in situ reporter) PMID:15338614; (Nematoda Life Stage, in situ reporter) PMID:26430702; 1 more
- egl-20: (Nematoda Life Stage, in situ reporter) PMID:16930586
- sur-7: (Nematoda Life Stage, in situ reporter) PMID:14685271
- vav-1: (Nematoda Life Stage, in situ reporter) PMID:15338614
- col-144: (Nematoda Life Stage, in situ reporter) PMID:18662544
- fln-1: (Nematoda Life Stage, in situ reporter) PMID:21799850
- insc-1: (adult Ce, in situ reporter) PMID:20226563; (larva Ce, in situ reporter) PMID:20226563
- ndk-1: (Nematoda Life Stage, in situ reporter) PMID:15338614; (Nematoda Life Stage, in situ reporter) PMID:23900546
- rps-23: (Nematoda Life Stage, in situ reporter) PMID:15338614
- F45D11.14 (AAA domain-containing protein): (Nematoda Life Stage, in situ reporter) PMID:11997343
- let-70: (Nematoda Life Stage, in situ reporter) PMID:8670823
- fkb-5: (Nematoda Life Stage, in situ reporter) PMID:17339317
- wrt-3 (Warthog protein 3): (Nematoda Life Stage, in situ reporter) PMID:10523520
- tli-1: (Nematoda Life Stage, in situ reporter) PMID:15338614
- dyf-6: (Nematoda Life Stage, in situ reporter) PMID:16648645
- ins-3: (Nematoda Life Stage, in situ reporter) PMID:11274053
- hgo-1: (Nematoda Life Stage, in situ reporter) PMID:15338614; (Nematoda Life Stage, in situ reporter) PMID:18227072; 1 more
- mec-8: (Nematoda Life Stage, in situ reporter) PMID:34875684
- nhr-246: (dauer larva Ce, in situ reporter) PMID:31242447
- mkk-4: (Nematoda Life Stage, in situ reporter) PMID:15338614
- trap-2: (Nematoda Life Stage, in situ reporter) PMID:26430702
- mrps-17: (Nematoda Life Stage, in situ reporter) PMID:15338614
- F08G12.1: (Nematoda Life Stage, in situ reporter) PMID:15338614; (Nematoda Life Stage, in situ reporter) PMID:17612406
- lin-66: (Nematoda Life Stage, in situ reporter) PMID:11928496
- grd-5: (Nematoda Life Stage, in situ reporter) PMID:10523520
- cnnm-3: (Nematoda Life Stage, in situ reporter) PMID:27564576
- nhr-28: (Nematoda Life Stage, in situ reporter) PMID:10545240; (Nematoda Life Stage, in situ reporter) PMID:17244357
- sru-31: (Nematoda Life Stage, in situ reporter) PMID:15338614
- best-3: (Nematoda Life Stage, in situ reporter) PMID:15338614
- nhr-119: (Nematoda Life Stage, in situ reporter) PMID:17244357
- mlc-5: (Nematoda Life Stage, in situ reporter) PMID:15338614
- hgrs-1: (Nematoda Life Stage, immunohistochemistry) PMID:15998324
- sax-1: (Nematoda Life Stage, in situ reporter) PMID:10982409
- seu-1: (Nematoda Life Stage, in situ reporter) PMID:17716643
- dhs-5: (Nematoda Life Stage, in situ reporter) PMID:16480708
- epg-9: (adult Ce, in situ reporter) PMID:31204564; (larva Ce, in situ reporter) PMID:31204564
- crh-2: (Nematoda Life Stage, in situ reporter) PMID:15338614
- dnj-9: (Nematoda Life Stage, in situ reporter) PMID:15338614
- unc-14: (Nematoda Life Stage, in situ reporter) PMID:28889102
- pash-1: (Nematoda Life Stage, in situ reporter) PMID:24098140
- lron-8: (Nematoda Life Stage, in situ reporter) PMID:22138642
- spsb-1: (Nematoda Life Stage, in situ reporter) PMID:24098140
- egl-44: (Nematoda Life Stage, in situ reporter) PMID:23586691; (Nematoda Life Stage, in situ reporter) PMID:30291162
- tra-3: (Nematoda Life Stage, in situ reporter) PMID:22479198
- fos-1: (adult hermaphrodite Ce, in situ reporter) PMID:22901814
- fkb-6: (Nematoda Life Stage, in situ reporter) PMID:15338614; (Nematoda Life Stage, in situ reporter) PMID:17610845
- C08B6.8: (Nematoda Life Stage, in situ reporter) PMID:15338614
- gst-10: (Nematoda Life Stage, in situ reporter) PMID:15338614
- sut-2: (Nematoda Life Stage, in situ reporter) PMID:19273536; (Nematoda Life Stage, immunohistochemistry) PMID:19273536
- mboa-6: (Nematoda Life Stage, in situ reporter) PMID:15338614; (Nematoda Life Stage, in situ reporter) PMID:15533247
- K10B3.1: (Nematoda Life Stage, in situ reporter) PMID:15338614
- dnj-11: (Nematoda Life Stage, in situ reporter) PMID:17244357; (Nematoda Life Stage, in situ reporter) PMID:15338614
- rpl-11.2: (Nematoda Life Stage, in situ reporter) PMID:15338614
- daf-2: (L2 larva Ce, in situ reporter) PMID:32096469; (L1 larva Ce, in situ reporter) PMID:32096469; 2 more
- alp-1: (Nematoda Life Stage, in situ reporter) PMID:16278882
- cup-5: (Nematoda Life Stage, in situ reporter) PMID:15338614
- sre-22: (Nematoda Life Stage, in situ reporter) PMID:29293491; (Nematoda Life Stage, in situ reporter) PMID:15338614
- ttx-7: (Nematoda Life Stage, in situ reporter) PMID:16480708
- klf-3: (Nematoda Life Stage, in situ reporter) PMID:23586691
- hsp-12.6 (SHSP domain-containing protein): (Nematoda Life Stage, in situ reporter) PMID:23312285
- sup-28 (tRNA-Trp): (L4 larva Ce, in situ reporter) PMID:27560950; (adult Ce, in situ reporter) PMID:27560950
- pmp-4: (Nematoda Life Stage, in situ reporter) PMID:15338614; (Nematoda Life Stage, in situ reporter) PMID:32017990
- C17H11.6: (Nematoda Life Stage, in situ reporter) PMID:15338614
- F53E10.1: (Nematoda Life Stage, in situ reporter) PMID:15338614
- pop-1: (Nematoda Life Stage, in situ reporter) PMID:15020416
- pigv-1: (Nematoda Life Stage, in situ reporter) PMID:25807459
- doxa-1: (Nematoda Life Stage, in situ reporter) PMID:23028364
- iars-1 (Isoleucine--tRNA ligase, cytoplasmic): (Nematoda Life Stage, in situ reporter) PMID:11997343
- atp-3 (Oligomycin sensitivity conferral protein): (Nematoda Life Stage, in situ reporter) PMID:15338614
- pix-1 (SH3 domain-containing protein): (Nematoda Life Stage, in situ reporter) PMID:24732978
- mtre-1: (Nematoda Life Stage, in situ reporter) PMID:15338614
- alg-2: (Nematoda Life Stage, in situ reporter) PMID:22448270; (Nematoda Life Stage, expression assay) PMID:36790166
- sma-1: (Nematoda Life Stage, in situ reporter) PMID:21868609; (Nematoda Life Stage, immunohistochemistry) PMID:15890334
- gana-1: (Nematoda Life Stage, in situ reporter) PMID:15338614
- daf-16: (2-fold embryo Ce, expression assay) PMID:36284093; (adult Ce, expression assay) PMID:36284093; 7 more
- Y41D4A.4: (Nematoda Life Stage, in situ reporter) PMID:15338614
- ham-3: (Nematoda Life Stage, in situ reporter) PMID:15338614
- ets-10: (dauer larva Ce, in situ reporter) PMID:31242447
- uggt-1: (Nematoda Life Stage, in situ reporter) PMID:32885150
- maa-1: (Nematoda Life Stage, in situ reporter) PMID:16870706
- sahd-1: (Nematoda Life Stage, in situ reporter) PMID:15338614
- vha-11: (Nematoda Life Stage, in situ reporter) PMID:9712884
- gpx-5: (Nematoda Life Stage, in situ reporter) PMID:15338614
- F15G9.1 (Suppressor protein SRP40): (Nematoda Life Stage, in situ reporter) PMID:21611156
- twk-6: (Nematoda Life Stage, in situ reporter) PMID:11301195; (Nematoda Life Stage, in situ reporter) PMID:15338614
- cest-31: (Nematoda Life Stage, in situ reporter) PMID:15338614
- eif-6: (Nematoda Life Stage, in situ reporter) PMID:15338614
- daf-15: (Nematoda Life Stage, in situ reporter) PMID:15253933
- adm-4: (Nematoda Life Stage, in situ reporter) PMID:35294233
- magu-4 (PDZ domain-containing protein): (Nematoda Life Stage, in situ reporter) PMID:7581455
- mrpl-28: (larva Ce, in situ reporter) PMID:20226563; (adult Ce, in situ reporter) PMID:20226563
- T24H10.1: (Nematoda Life Stage, in situ reporter) PMID:15338614
- egl-4 (cGMP-dependent protein kinase;cGMP-dependent protein kinase egl-4): (Nematoda Life Stage, in situ reporter) PMID:12571101
- dif-1: (Nematoda Life Stage, RNA in situ) PMID:7774589
- hse-5: (Nematoda Life Stage, in situ reporter) PMID:15003172
- dmd-6: (Nematoda Life Stage, in situ reporter) PMID:23586691
- ceh-20: (Nematoda Life Stage, in situ reporter) PMID:19643105; (Nematoda Life Stage, in situ reporter) PMID:17244357
- K07E3.4: (Nematoda Life Stage, in situ reporter) PMID:15338614
- egg-6: (Nematoda Life Stage, in situ reporter) PMID:22278925; (Nematoda Life Stage, in situ reporter) PMID:22138642
- rps-21 (Small ribosomal subunit protein eS21): (Nematoda Life Stage, in situ reporter) PMID:15338614
- mua-6: (Nematoda Life Stage, in situ reporter) PMID:12204276; (Nematoda Life Stage, in situ reporter) PMID:14597206
- msra-1: (Nematoda Life Stage, in situ reporter) PMID:19747232
- wrt-10: (Nematoda Life Stage, in situ reporter) PMID:17076889
- gale-1: (Nematoda Life Stage, in situ reporter) PMID:15338614
- tps-1: (dauer larva Ce, in situ reporter) PMID:26290173
- acs-11: (Nematoda Life Stage, in situ reporter) PMID:11997343
- che-14: (Nematoda Life Stage, in situ reporter) PMID:10996790
- spv-1: (adult Ce, in situ reporter) PMID:26578656; (larva Ce, in situ reporter) PMID:26578656; 1 more
- osr-1: (Nematoda Life Stage, in situ reporter) PMID:15166144; (Nematoda Life Stage, in situ reporter) PMID:15338614
- rab-39: (Nematoda Life Stage, in situ reporter) PMID:24098140
- nab-1: (Nematoda Life Stage, in situ reporter) PMID:17151015
- peb-1: (fully-elongated embryo Ce, in situ reporter) PMID:15165844; (larva Ce, in situ reporter) PMID:15165844; 7 more
- srgp-1: (Nematoda Life Stage, in situ reporter) PMID:21170032; (Nematoda Life Stage, immunohistochemistry) PMID:21059849
- pcs-1: (Nematoda Life Stage, in situ reporter) PMID:20221439
- hip-1: (Nematoda Life Stage, in situ reporter) PMID:15338614; (Nematoda Life Stage, in situ reporter) PMID:21611156
- prps-1: (Nematoda Life Stage, in situ reporter) PMID:15338614
- set-29: (Nematoda Life Stage, RNA in situ) PMID:29702639
- set-14: (Nematoda Life Stage, RNA in situ) PMID:29702639
- prx-6: (Nematoda Life Stage, in situ reporter) PMID:15338614
- let-805 (Fibronectin type-III domain-containing protein;SHOCT domain-containing protein): (Nematoda Life Stage, RNA in situ) PMID:10444073; (Nematoda Life Stage, immunohistochemistry) PMID:10444073
- pacs-1: (Nematoda Life Stage, in situ reporter) PMID:16049479
- rnf-145: (Nematoda Life Stage, in situ reporter) PMID:15338614
- bro-1: (Nematoda Life Stage, in situ reporter) PMID:17933794
- chin-1 (Chimerin 2): (Nematoda Life Stage, in situ reporter) PMID:15338614
- F23H11.4 (Rho-GAP domain-containing protein): (Nematoda Life Stage, in situ reporter) PMID:16049479
- sul-3: (Nematoda Life Stage, in situ reporter) PMID:15338614
- gpa-12: (Nematoda Life Stage, in situ reporter) PMID:12646136; (Nematoda Life Stage, in situ reporter) PMID:10192394; 1 more
- sumv-1: (Nematoda Life Stage, in situ reporter) PMID:24882710
- cyp-29A2: (Nematoda Life Stage, in situ reporter) PMID:15338614
- set-25: (Nematoda Life Stage, RNA in situ) PMID:29702639
- C13F10.7: (Nematoda Life Stage, in situ reporter) PMID:15338614
- pals-25: (Nematoda Life Stage, in situ reporter) PMID:36191002
- jud-4: (Nematoda Life Stage, in situ reporter) PMID:18167306
- skp-1: (Nematoda Life Stage, in situ reporter) PMID:12084813
- sups-1: (fully-elongated embryo Ce, expression assay) PMID:32005655; (3-fold embryo Ce, expression assay) PMID:32005655
- nhr-86: (Nematoda Life Stage, in situ reporter) PMID:20461074
- acdh-11: (Nematoda Life Stage, in situ reporter) PMID:15338614
- nas-27: (Nematoda Life Stage, in situ reporter) PMID:15338614
- hmg-1.2: (Nematoda Life Stage, in situ reporter) PMID:15338614
- pde-3: (Nematoda Life Stage, in situ reporter) PMID:15338614
- spk-1 (Serine/threonine-protein kinase spk-1): (Nematoda Life Stage, in situ reporter) PMID:15338614
- tyr-2: (Nematoda Life Stage, in situ reporter) PMID:20520707
- nlp-31: (Nematoda Life Stage, in situ reporter) PMID:18636113; (Nematoda Life Stage, in situ reporter) PMID:11717458
- wrt-2: (Nematoda Life Stage, in situ reporter) PMID:10523520
- zig-10: (fully-elongated embryo Ce, in situ reporter) PMID:26777275; (larva Ce, in situ reporter) PMID:26777275; 1 more
- ulp-4: (10-days post-L4 adult hermaphrodite Ce, in situ reporter) PMID:25187565; (fully-elongated embryo Ce, in situ reporter) PMID:25187565; 2 more
- rml-1 (UTP--glucose-1-phosphate uridylyltransferase): (Nematoda Life Stage, in situ reporter) PMID:15338614; (Nematoda Life Stage, in situ reporter) PMID:21611156
- sre-21: (Nematoda Life Stage, in situ reporter) PMID:29293491
- dct-6: (Nematoda Life Stage, in situ reporter) PMID:15338614
- F23F1.5: (Nematoda Life Stage, in situ reporter) PMID:15338614
- clh-5: (Nematoda Life Stage, in situ reporter) PMID:15338614
- zmp-2: (larva Ce, in situ reporter) PMID:20600277; (dauer larva Ce, in situ reporter) PMID:20600277
- abt-4: (Nematoda Life Stage, in situ reporter) PMID:15338614
- fcho-1: (Nematoda Life Stage, in situ reporter) PMID:24098140
- srw-118: (Nematoda Life Stage, in situ reporter) PMID:15338614
- mai-1: (Nematoda Life Stage, in situ reporter) PMID:28829773
- M03C11.3: (Nematoda Life Stage, in situ reporter) PMID:11997343
- pqbp-1.1: (Nematoda Life Stage, in situ reporter) PMID:15338614
- wnk-1: (Nematoda Life Stage, in situ reporter) PMID:17596296
- nhr-43: (Nematoda Life Stage, in situ reporter) PMID:16777607; (Nematoda Life Stage, in situ reporter) PMID:17244357
- mca-2: (Nematoda Life Stage, in situ reporter) PMID:17343680
- hch-1: (Nematoda Life Stage, in situ reporter) PMID:8861940
- rabi-1: (Nematoda Life Stage, in situ reporter) PMID:11997343; (Nematoda Life Stage, in situ reporter) PMID:16717278
- alg-1: (Nematoda Life Stage, expression assay) PMID:36790166; (Nematoda Life Stage, in situ reporter) PMID:15338614; 1 more
- lgg-1: (Nematoda Life Stage, in situ reporter) PMID:12958363; (larva Ce, in situ reporter) PMID:31204564; 1 more
- klf-1: (Nematoda Life Stage, in situ reporter) PMID:18680432
- C03D6.1: (Nematoda Life Stage, in situ reporter) PMID:24516395
- mnr-1: (Nematoda Life Stage, in situ reporter) PMID:24120132; (Nematoda Life Stage, in situ reporter) PMID:15338614; 1 more
- pdi-6: (Nematoda Life Stage, in situ reporter) PMID:18458060; (Nematoda Life Stage, in situ reporter) PMID:15338614; 1 more
- gly-11 (Putative polypeptide N-acetylgalactosaminyltransferase 11): (Nematoda Life Stage, in situ reporter) PMID:24098140
- dnj-25: (Nematoda Life Stage, in situ reporter) PMID:15338614
- bec-1: (Nematoda Life Stage, in situ reporter) PMID:12958363
- madd-2: (Nematoda Life Stage, in situ reporter) PMID:20627078; (Nematoda Life Stage, in situ reporter) PMID:20627077
- spsb-2: (Nematoda Life Stage, in situ reporter) PMID:24098140
- mir-235: (Nematoda Life Stage, northern) PMID:23644454
- bli-1 (Cuticle collagen bli-1): (Nematoda Life Stage, expression assay) PMID:37129010
- Y66D12A.7: (Nematoda Life Stage, in situ reporter) PMID:15338614
- C11D2.4: (Nematoda Life Stage, in situ reporter) PMID:15338614
- eea-1: (Nematoda Life Stage, in situ reporter) PMID:11927551
- hum-1: (Nematoda Life Stage, in situ reporter) PMID:15338614
- eaf-1 (Ell-associated factor Eaf): (Nematoda Life Stage, in situ reporter) PMID:21880729
- sma-3 (Dwarfin sma-3): (Nematoda Life Stage, in situ reporter) PMID:12397107; (Nematoda Life Stage, in situ reporter) PMID:16000380; 1 more
- ccr-4: (Nematoda Life Stage, in situ reporter) PMID:15338614
- sdhb-1: (Nematoda Life Stage, in situ reporter) PMID:15338614
- C32E8.9: (Nematoda Life Stage, in situ reporter) PMID:15338614
- vha-7: (Nematoda Life Stage, in situ reporter) PMID:11441002
- sdha-1: (Nematoda Life Stage, in situ reporter) PMID:15338614; (Nematoda Life Stage, in situ reporter) PMID:32240955
- set-31: (Nematoda Life Stage, RNA in situ) PMID:29702639
- Y42G9A.3: (Nematoda Life Stage, in situ reporter) PMID:15338614
- bir-1 (Chromosomal passenger complex protein bir-1): (Nematoda Life Stage, in situ reporter) PMID:12084813
- W08F4.3: (Nematoda Life Stage, in situ reporter) PMID:15338614
- nhr-69: (Nematoda Life Stage, in situ reporter) PMID:14738886; (Nematoda Life Stage, in situ reporter) PMID:22359515
- ham-2: (Nematoda Life Stage, immunohistochemistry) PMID:10049362
- sem-2: (Nematoda Life Stage, in situ reporter) PMID:21307099
- ttc-17: (Nematoda Life Stage, in situ reporter) PMID:32694842
- ZC373.5: (Nematoda Life Stage, in situ reporter) PMID:15338614
- fat-6: (Nematoda Life Stage, in situ reporter) PMID:16839188
- pxn-2: (Nematoda Life Stage, in situ reporter) PMID:20876652
- slc-36.1: (Nematoda Life Stage, expression assay) PMID:31235480
- T09F3.2: (Nematoda Life Stage, in situ reporter) PMID:15338614
- cdk-12: (Nematoda Life Stage, in situ reporter) PMID:15338614
- F23H11.5 (Deltamethrin resistance protein prag01 domain-containing protein): (Nematoda Life Stage, expression assay) PMID:11473578
- C17G10.1: (Nematoda Life Stage, in situ reporter) PMID:11997343
- hir-1: (all stages Ce, in situ reporter) PMID:30279166
- lnkn-1: (Nematoda Life Stage, in situ reporter) PMID:21611156; (Nematoda Life Stage, in situ reporter) PMID:15338614
- gcc-1: (Nematoda Life Stage, in situ reporter) PMID:15338614
- cyn-9 (Peptidyl-prolyl cis-trans isomerase 9): (Nematoda Life Stage, in situ reporter) PMID:9407005
- clp-9 (Calpain catalytic domain-containing protein;RanBP2-type domain-containing protein): (Nematoda Life Stage, in situ reporter) PMID:15338614
- snr-5: (Nematoda Life Stage, in situ reporter) PMID:15338614
- T26C12.1: (Nematoda Life Stage, in situ reporter) PMID:15338614
- pst-2: (Nematoda Life Stage, in situ reporter) PMID:19920077
- nud-1: (Nematoda Life Stage, in situ reporter) PMID:11685578
- mab-7: (Nematoda Life Stage, in situ reporter) PMID:17959165
- fln-2: (Nematoda Life Stage, in situ reporter) PMID:21799850; (Nematoda Life Stage, in situ reporter) PMID:35575797
- tln-1 (FERM domain-containing protein;I/LWEQ domain-containing protein;Talin central domain-containing protein): (Nematoda Life Stage, immunohistochemistry) PMID:28135265
- cul-5: (Nematoda Life Stage, in situ reporter) PMID:15338614
- F53B1.2 (Sphingomyelin synthase-related 1): (Nematoda Life Stage, in situ reporter) PMID:15338614
- ect-2 (Protein ECT2): (enclosing embryo Ce, in situ reporter) PMID:26923492
- B0454.5: (larva Ce, in situ reporter) PMID:26048561; (adult Ce, in situ reporter) PMID:26048561
- mdt-28: (Nematoda Life Stage, in situ reporter) PMID:11997343
- prx-5: (Nematoda Life Stage, in situ reporter) PMID:24086720
- apl-1: (Nematoda Life Stage, in situ reporter) PMID:17267616
- nhr-46: (Nematoda Life Stage, in situ reporter) PMID:23586691
- pges-2: (Nematoda Life Stage, in situ reporter) PMID:19896965
- ubc-1: (Nematoda Life Stage, in situ reporter) PMID:15338614
- glna-2: (Nematoda Life Stage, in situ reporter) PMID:15338614
- pgp-10: (Nematoda Life Stage, in situ reporter) PMID:15338614
- dhs-21: (Nematoda Life Stage, in situ reporter) PMID:11997343
- fah-1: (Nematoda Life Stage, in situ reporter) PMID:18227072
- ced-1: (Nematoda Life Stage, in situ reporter) PMID:11163239
- daf-28: (Nematoda Life Stage, in situ reporter) PMID:27926939; (Nematoda Life Stage, in situ reporter) PMID:12654727
- ifa-3: (Nematoda Life Stage, in situ reporter) PMID:11427699
- tpa-1: (Nematoda Life Stage, in situ reporter) PMID:15338614
- nhr-66: (Nematoda Life Stage, expression assay) PMID:33259792; (Nematoda Life Stage, in situ reporter) PMID:23586691
- hpo-9: (Nematoda Life Stage, in situ reporter) PMID:15338614
- vha-6: (Nematoda Life Stage, in situ reporter) PMID:11441002
- gtnt-16: (Nematoda Life Stage, RNA in situ) PMID:10611331
- F44A2.3: (Nematoda Life Stage, in situ reporter) PMID:17875205
- chd-3: (Nematoda Life Stage, in situ reporter) PMID:11076750
- nhr-1: (Nematoda Life Stage, in situ reporter) PMID:11997343; (Nematoda Life Stage, in situ reporter) PMID:38356318
- C10G8.8: (Nematoda Life Stage, in situ reporter) PMID:15338614
- pat-2: (Nematoda Life Stage, in situ reporter) PMID:22615577
- phb-1 (Mitochondrial prohibitin complex protein 1): (Nematoda Life Stage, in situ reporter) PMID:19812672
- dhs-16: (Nematoda Life Stage, in situ reporter) PMID:22505847
- mlk-1: (Nematoda Life Stage, in situ reporter) PMID:18809575
- grl-17 (Ground-like domain-containing protein): (Nematoda Life Stage, in situ reporter) PMID:15338614; (Nematoda Life Stage, in situ reporter) PMID:17076889
- ptr-8: (Nematoda Life Stage, in situ reporter) PMID:11997343
- dbd-13: (Nematoda Life Stage, in situ reporter) PMID:16480708
- pdhb-1: (Nematoda Life Stage, in situ reporter) PMID:15338614
- let-765: (Nematoda Life Stage, in situ reporter) PMID:20230814
- ptrn-1: (larva Ce, in situ reporter) PMID:26371552; (larva Ce, in situ reporter) PMID:27661253; 1 more
- nas-6: (Nematoda Life Stage, in situ reporter) PMID:38105444
- kars-1: (Nematoda Life Stage, in situ reporter) PMID:15338614
- osm-7: (Nematoda Life Stage, in situ reporter) PMID:16980399
- unc-130: (Nematoda Life Stage, in situ reporter) PMID:11018016
- met-2: (Nematoda Life Stage, RNA in situ) PMID:29702639
- jmjd-1.2 (JmjC domain-containing protein;Lysine-specific demethylase 7 homolog): (all stages Ce, immunohistochemistry) PMID:28126843
- Y57G7A.6: (larva Ce, in situ reporter) PMID:20226563; (adult Ce, in situ reporter) PMID:20226563
- let-502: (Nematoda Life Stage, in situ reporter) PMID:9042856; (Nematoda Life Stage, in situ reporter) PMID:10208747
- bris-1: (Nematoda Life Stage, in situ reporter) PMID:15338614
- rsp-8: (Nematoda Life Stage, in situ reporter) PMID:15338614
- calu-1: (dauer larva Ce, in situ reporter) PMID:36979156; (Nematoda Life Stage, in situ reporter) PMID:19695248; 3 more
- nhr-112: (Nematoda Life Stage, in situ reporter) PMID:15338614
- aip-1: (Nematoda Life Stage, in situ reporter) PMID:26828939; (Nematoda Life Stage, in situ reporter) PMID:11525245
- ephx-1: (Nematoda Life Stage, in situ reporter) PMID:15338614
- btbd-10 (BTB domain-containing protein): (Nematoda Life Stage, in situ reporter) PMID:15338614
- cav-2: (Nematoda Life Stage, in situ reporter) PMID:15338614
- cdc-25.2: (Nematoda Life Stage, in situ reporter) PMID:27923661
- eor-1 (C2H2-type domain-containing protein;Zinc finger protein): (L3 larva Ce, in situ reporter) PMID:22901814
- ampd-1: (Nematoda Life Stage, in situ reporter) PMID:15338614
- eif-3.E: (Nematoda Life Stage, in situ reporter) PMID:15338614
- rsd-3: (Nematoda Life Stage, in situ reporter) PMID:27306325
- mel-32 (Serine hydroxymethyltransferase): (Nematoda Life Stage, in situ reporter) PMID:15338614
- C18F10.7 (ANK_REP_REGION domain-containing protein;Ankyrin repeat domain-containing protein): (Nematoda Life Stage, in situ reporter) PMID:15338614
- cbs-1: (Nematoda Life Stage, in situ reporter) PMID:22240119; (Nematoda Life Stage, in situ reporter) PMID:15338614
- dpy-31: (Nematoda Life Stage, in situ reporter) PMID:15579684
- dli-1: (Nematoda Life Stage, in situ reporter) PMID:21695221
- pycr-4: (Nematoda Life Stage, in situ reporter) PMID:11997343
- gfrp-1: (Nematoda Life Stage, in situ reporter) PMID:25808955
- tmem-39: (Nematoda Life Stage, in situ reporter) PMID:33531362
- rhr-2 (Ammonium transporter AmtB-like domain-containing protein): (adult Ce, in situ reporter) PMID:26872996; (larva Ce, in situ reporter) PMID:26872996
- R11.3: (Nematoda Life Stage, in situ reporter) PMID:15338614
- lis-1 (Lissencephaly-1 homolog): (Nematoda Life Stage, in situ reporter) PMID:11685578
- rme-6: (Nematoda Life Stage, in situ reporter) PMID:15895077
- F19B6.1: (Nematoda Life Stage, in situ reporter) PMID:15338614

Identifier: WBbt:0005733
Parent terms: is a Tissue; part of epithelial system
Child terms with annotated genes: anterior hypodermis (102); rectal epithelium (213); hook hypodermis (3); tail hypodermis (114); hypodermal cell (798)
